# 5'-hydroxyl dinucleotide hydrolase activity

Organism: Candida dubliniensis CD36
Source: Gene Ontology annotations
Aspect: molecular function
Evidence codes: IEA electronic annotation

Catalysis of the hydrolysis of phosphodiester bonds in 5'OH-RNA according to the reaction 5'OH-NpN-RNA + H20 = 5'OH-NpN + 5'P-RNA, where NpN represents a dinucleotide.

Genes annotated directly (1):
- CD36_06370 (decapping nuclease): enables, IEA

Identifier: GO:0140432
Parent terms: is a RNA exonuclease activity
